Organism: Mus musculus
Source: miEAA, GO Annotations indirect mature

microRNAs (5):
mmu-let-7c-5p, mmu-miR-449a-5p, mmu-miR-709, mmu-miR-451a, mmu-miR-122-5p

microRNA set: positive regulation of acinar cell proliferation (GO:1904699)
